Organism: Rattus norvegicus
Source: Alliance of Genome Resources disease annotations
Evidence codes: IEA electronic annotation

Associated genes (1):
- Hsd17b3: implicated via orthology, IEA based on HSD17B3 (Hsa), Hsd17b3 (Mmu)

Further genes annotated to more specific terms (1):
Hsd17b4

Disease: 17-beta hydroxysteroid dehydrogenase 3 deficiency
A pseudohermaphroditism characterized by undermasculinization in males including hypoplastic-to-normal internal genitalia with female external genitalia and the absence of a prostate, impaired testicular synthesis of testosterone resulting in insufficient formation of dihydrotestosterone during fetal development and resulting in pseudohermaphroditism in males that has material basis in homozygous or compound heterozygous mutation of the HSD17B3 gene on chromosome 9q22.
Identifier: DOID:0112248
Synonyms: 17-alpha ketosteroid reductase deficiency of testis; 17-beta-hydroxysteroid dehydrogenase deficiency; 17-Beta Hydroxysteroid Dehydrogenase III Deficiency; 17-Hydroxysteroid Dehydrogenase Deficiency; 17-ketoreductase deficiency; 17-ketosteroidreductase deficiency
Parent terms: is a autosomal recessive disease; is a gynecomastia; is a steroid inherited metabolic disorder; is a pseudohermaphroditism; is a 46, XY Disorders of Sex Development
Child terms with annotated genes: D-bifunctional protein deficiency (1)
